Leukoencephalopathy-dystonia-motor neuropathy syndrome ORPHA:163684
Homo sapiens, Enrichr library Orphanet Augmented 2021

Set type: genes associated with a disease
Resource: http://www.orphadata.org/

Genes (101):
ACADM, ACAT1, ACTR10, ADH1C, ADH5, AK3, ALDH9A1, ANXA4, ANXA7, ARFGAP3, ARL1, ARL6IP5, ARLN, ATG4A, BDH2, BKGD, BORCS7, CAPZA2, CD164, CHMP5, CMPK1, CROT, CRYL1, CTSO, CYB5A,
DECR1, DERA, EHHADH, EMC2, ENTPD5, ERLEC1, ESD, ETFDH, ETFRF1, FBXO8, FMO4, FPGT, GHITM, GINM1, HADH, HADHB, HIBADH, HIGD1A, HMGCL, INSIG2, ITFG1, KRCC1, LAMP2, LEPROT, LMBRD1,
MFSD1, MGST2, MMUT, MPC1, MPC2, MTIF3, MYL12B, NDUFA5, NDUFB3, NDUFB5, NDUFS4, NIPSNAP3A, OCIAD1, PHYH, PIGK, PPA2, PPCS, RAB14, RAB18, RAB1A, RAB2A, REEP5, RNASE4, SBDS, SCOC,
SCP2, SDHD, SELENOF, SELENOT, SERINC3, SLC25A20, SNX3, SNX4, SUCLG1, SUCLG2, SYPL1, TAX1BP1, TCAIM, TM9SF2, TMBIM4, TMED10, TMEM230, TMEM59, TMEM9B, TPMT, TRAM1, UBXN4, UFL1, UGP2, VPS29,
WASHC3
